# Nuclear RNA export factor complex

Organism: Homo sapiens
Source: Enrichr library Jensen COMPARTMENTS
Set type: proteins located in a subcellular compartment
Resource: http://compartments.jensenlab.org/

Genes (42):
5S, ALYREF, CHD7, DDX39B, DLG3, DUSP12, HNRNPA1, HNRNPA3, HNRNPK, IWS1, JAG2, KIF17, MAGOH, MAGOHB, MALAT1, MRTO4, NAB2, NMD3, NPAS4, NR1D1, NUP85, NUTF2, NXF1, NXF2, NXF2B,
NXF3, NXF5, NXT1, NXT2, RAB1B, RAE1, RAP1B, RAP2A, RNPS1, SRRM1, SUPT6H, TASP1, THOC1, THOC5, USF2, XPO1, XPOT
